Organism: Homo sapiens
Source: Probes & Drugs

Targets (5):
- MYLK3 (myosin light chain kinase 3): inhibitor; biochemical pActivity 5.86
- CDKL5 (cyclin dependent kinase like 5): inhibitor; biochemical pActivity 5.68
- GSK3B (glycogen synthase kinase 3 beta): biochemical pActivity 8.1
- ERBB3 (erb-b2 receptor tyrosine kinase 3): inhibitor; biochemical pActivity 5.82
- GSK3A (glycogen synthase kinase 3 alpha): biochemical pActivity 8.1

Compound: GW817396X
